# mitochondrial DNA depletion syndrome 14

Organism: Xenopus laevis
Source: Alliance of Genome Resources disease annotations
Evidence codes: IEA electronic annotation

A mitochondrial DNA depletion syndrome that is characterized by severe lethal infantile mitochondrial encephalomyopathy and hypertrophic cardiomyopathy, with hypotonia and peripheral hypertonia with opisthotonic posturing, as well as feeding difficulties and profound neurodevelopmental delay, and has material basis in homozygous mutation in the OPA1 mitochondrial dynamin like GTPase gene on chromosome 3q29.

Associated genes (2):
- opa1.S (optic atrophy 1 (autosomal dominant) S homeolog): implicated via orthology, IEA based on OPA1 (Hsa)
- opa1.L (optic atrophy 1 (autosomal dominant) L homeolog): implicated via orthology, IEA based on OPA1 (Hsa)

Identifier: DOID:0080336
Synonyms: mitochondrial DNA depletion syndrome 14 (cardioencephalomyopathic type); mitochondrial DNA depletion syndrome 14 (encephalocardiomyopathic type); MTDPS14
Parent terms: is a mitochondrial DNA depletion syndrome; is a mitochondrial myopathy; is a mitochondrial encephalomyopathy
